# COLO775

Organism: Homo sapiens
Source: Harmonizome dataset CCLE Cell Line Gene Expression Profiles
Set type: cell line
Association: gene-cell line associations by differential expression of gene across cell lines
Measurement: gene expression by microarray

disease: leukemia (Cell Line Ontology, CLO_0002559)

High expression (900):
OR2C1, H1-8, ZNF775, MAF, PRAMEF11, LEFTY2, CCR2, APOL3, REPIN1, SRM, METTL27, POLN, UBE3C, SSR1, ZNF263, RASSF5, TFAP4, ZBTB7B, VARS1, IL2RG, FEM1A, GNL3, TLR9, DPM2, SMG7,
PDP2, JMJD8, GPD1, LDHD, CCRL2, ACTL10, CRAMP1, TSR3, SSBP1, TCN2, SLC38A5, FOXK2, TIGD7, NCAPG2, ABHD14B, LCT, NLN, ZNF200, ARIH2, TDRD10, SSTR4, SH3GLB2, PTCH2, UCHL5, GABARAPL3,
CENPT, KCNH4, C1QA, ZBTB40, ADAP2, LTF, GIMAP8, LGALS2, TNFRSF25, RAB3IL1, CORO7, ZIM3, PRAMEF12, JSRP1, APOBEC3B, NDUFA1, LOC100505666, PRM3, P2RX7, EXOC3L4, RNF10, ANAPC2, LGMN, COX5A, SMIM13,
ST6GALNAC4, MON1A, SETD1A, GHDC, SPG21, DHX38, BTN3A2, ARPP19, CLPX, FEM1B, CABLES1, PTPN23, DENND6B, CTSB, SRRD, ARAF, CREG1, CUL1, METTL26, TBL3, GALK2, GPR137, CD38, CD8B, KEL,
TEKT5, SYNGR4, CLDN14, NLRP11, POLR3E, TRIM47, ZNF646, IFRD2, SPPL2A, CEMP1, ABCF2, ELK1, PKMYT1, COPE, TMX2, LOC100506016, STS, SLC25A3, EXOSC6, NKD2, NELFB, LMAN1, EDC3, CIMIP4, LOC284379,
RASAL1, VPS4A, BTN3A1, TKTL1, PPP1R2, ATF6, SSTR5, MRPS2, RPP25, MYO5A, GCNT4, SIGLEC7, NADK, CALCRL, CLEC7A, TNFRSF18, LOC100506388, SIGLEC9, IGHE, CX3CR1, ATXN8OS, SNAPC5, ASXL3, PRMT2IP, FAM186B,
SCAND2P, SMIM11, ZSCAN22, SDE2, SNAI3, DENND4A, HYDIN, DMRT3, RAB36, LINC00550, LOC728743, CARMIL2, UBALD1, TMEM214, ZNF174, SLC19A1, COBL, HSD17B8, ANKDD1A, IGLV3-19, ICAM1, NPRL3, TUT1, PAK1IP1, NKX6-1,
TRADD, SRPK2, PLAAT2, NOC2L, KDM8, BRD7P3, ATP6V0A1, IGSF10, ADTRP, SPAG5-AS1, GALP, KRT36, DMRT1, SRCAP, CELA2A, CTRL, ASB2, IL19, PRCC, POLR3GL, WAS, CDYL, HCFC1, ATAD3A, HIRIP3,
ANKRD23, RUSF1, ITPRIPL1, RRM2, SLC25A20, CCDC86, MRPS34, SLC25A39, PRKAR2A, PQBP1, IQSEC3, SMAP1, FAM3A, MNX1, ABCF1, GLE1, NUP205, MLST8, MYBBP1A, PYCR2, CCKAR, SLC22A6, IARS2, CARMIL1, RRP1B,
GPR171, ASIC3, CALML3, NTHL1, CCR3, LZTFL1, CCPG1, PPIB, IGLV2-14, SF3B3, LINC00311, CYLC1, SHANK2-AS3, CD320, DPP7, RNF208, CCR5, VPS37B, OXCT1, FLAD1, ZNF787, EIF1AD, TMPRSS12, COX7B, CCDC124,
PNPT1, TSC2, SF3B4, SSR3, MRPL4, VIPR2, ORAI2, BCKDK, VMA21, PPP1R26, LOC200772, MAZ, GLRA1, GUSBP11, DDN, RPL4, FOXP3, COPS2, TTI1, WHRN, SPCS1, GEMIN5, CACNG8, PACSIN1, LOC100505797,
CRYBB1, LILRA5, SLC9A9, TNFRSF10A-DT, LOC648987, DHX30, MZB1, GCM1, ZNF628, IL5, NCLN, SETD6, AP1G1, FAM174C, ACSM5, HMGA1P4, ZNHIT2, ENO3, ZC3H18, LY6G5C, SSNA1, ABCB9, MYC, DDX28, ZNF75A,
BANF1, LINC00226, DEDD, PPP1R11, DIS3L, SEMA3G, HM13, CBFB, IGLL3P, BAP1, PLEKHH3, CCR1, CPTP, HUS1B, RPP40, TMEM52, GABRR2, RNF220, SREBF1, NNT, CIMAP1B, TIMM17B, NAGPA, KCTD3, SCAMP2,
CPEB4, GPR32, ACBD4, SYNGR2, MAPK6, LBR, ARHGAP26, CCDC57, AMIGO3, GARIN3, IGLV1-40, LINC01547, SHCBP1L, HAVCR2, CD5L, ITGB7, SPTBN4, ATF2, LOC100652999, FSTL4, MRPS30, PCBP2, SNRNP48, NR1D1, ITFG1,
FMNL1, ABT1, CHST8, MYBPH, KIAA0040, DFFA, RIMOC1, CIZ1, ADIPOR1, RPP14, SIGMAR1, DCAF8, CRYGB, CNDP1, ANKRD60, NPDC1, TMEM63A, ASB16-AS1, MAN2C1, SLC29A1, UBE2G1, PRDX4, LOC100506083, ZNF597, MBOAT1,
PTPN7, RARA, OPRPN, CIAO2A, NUBP1, ACTL8, ASPSCR1, TP53INP1, WDR24, SYT5, SPRYD4, RNF187, CARNMT1, TECPR1, PTGES3, RNMT, FH, RAVER1, MIEF1, CHTF8, MYOG, CDH18, CALHM6, PREB, ARMC5,
LOC100132735, CRACDL, PXT1, CXCR3, CC2D1A, ERLEC1, ERN1, SARDH, CAD, TPSD1, NAA60, MARS2, CYS1, VAC14, SUV39H1, C9orf78, PPP6R1, LINC00475, DUS1L, TEX14, LOC100506470, ACBD6, ELOVL6, CCDC196, PCDHGB6,
OGFOD1, SECISBP2L, IGSF11-AS1, MTFMT, MKRN1, FKBP8, TLNRD1, PVALB, CYB561D2, DDX31, PDE6G, KARS1, GNAT1, B3GAT3, INTS5, IL40, PMF1, CPN2, C3AR1, NYX, CACTIN, LOC100507506, FAM178B, IGFALS, SLC35A4,
BTN2A2, PELP1, GFER, LRRC74A, TMEM63C, TMEM53, NOL6, FLJ31104, SCUBE1, GOT2, NXPE3, PIK3CA, OPTC, UBIAD1, HBBP1, ADAR, MYH7, STEEP1, HSD17B10, NSUN4, DUS3L, FLYWCH1, DPH2, KIF21B, SLC25A22,
PIGN, ADPGK, SDF4, OTUD5, WDR74, CD8A, PRRC2A, UTP4, LILRA3, MRPL55, GPR25, JMJD4, WBP11, TTLL12, ZNF474, ZNF282, MAPK8IP3, POLG, PIM2, MFN1, HMCN2, SLC7A6, TMEM109, TRMT1, CNOT3,
TFIP11, ANKRD34A, SMARCD1, ZNF777, AAAS, MCUR1, NHERF2, C6orf136, LOC100128164, NKAIN3, ATP8B2, IGHV3-73, TRDV3, MCRIP2, PBXIP1, NRG4, PDE4A, CFAP97D1, EDEM3, HROB, UQCRC1, SLC25A51, BRSK1, TMEM203, G6PC3,
NPRL2, SLC32A1, HSPBP1, MID1IP1, MAP2K7, ZNF747, PPP1R9B, KISS1R, ARIH1, GRM1, ZNF683, PDE12, NFX1, IFI30, CFAP53, PMM2, COQ8A, E2F1, CDC6, NAPG, DUSP22, FAM174B, APOL2, EPHA8, CSK,
SLC10A1, MOGAT2, ATXN1L, AOC2, HSH2D, SLC7A10, MYLK2, TMEM208, LINC02078, CPLX3, ADGRG2, CCDC78, UCP3, PYGO2, GABPB1, YJU2, SCGB3A2, CTBP1-DT, KCND3, MYBPC2, LY86-AS1, TRABD, SLC2A5, PI4KB, PGLYRP3,
HMGN4, ABHD3, TRPM5, SEC61A1, FIBP, RBM10, UPRT, TFB2M, HGS, PPP1R2C, ITM2C, LINC00102, CDV3, SMYD5, SPATS2, SETD3, HAX1, LELP1, RPN2, SLC37A4, NOL7, MAN1A1, EEF2K, GSPT1, LOC646762,
RANBP10, CHD2, CATSPER1, RAD23A, TBK1, RMND5B, OSBPL7, LINC00467, CCL25, YBEY, RCCD1, IDH3G, QSOX2, DHX57, BCL2, NUP155, SPOUT1, SLC33A1, HP, ADGB, PAXX, LSP1, CACNA1D, CASC3, KRT83,
CYTH1, TMEM255A, TTC28-AS1, TRAP1, INTS14, ACSBG2, APOBEC3A, CNTNAP4, CTSS, SELPLG, PLK1, SLC27A4, LOC283335, INSIG1, LAMB4, DDX54, DTWD1, GPRC5D, ZBTB48, PRR22, UXT, ATRIP, EPN1, SIPA1, METTL25B,
GTPBP1, NRXN2, COG2, SKA1, AXIN1, KCNC2, LRRC59, TERT, TTC21A, PROP1, SOX8, USP19, FCSK, INTS13, SH3RF3, DHODH, RDH13, INPP4A, LOC100505878, ULK3, PSMD3, LCN10, GPIHBP1, ANKRD55, AOC3,
ZNF583, RNF126, CDC42SE2, ARID5A, SHMT1, COPG1, TNFRSF17, NHLRC4, GALNT18, DMBX1, MACROD1, LCLAT1, UCK2, SH2D2A, TATDN3, ERCC4, KIR2DL1, CLN6, ASPDH, GPRIN3, HSPA8, TRIM26, JUND, STBD1, SH2B2,
SNORA64, C8G, SAR1B, PTPN18, GALM, TMEM259, IQCF6, SRPRB, NFKB2, POU5F1P4, CEP128, HEATR1, NR1H2, CHTF18, DCDC2B, AFAP1-AS1, B4GALT3, OPRM1, AMPD1, CCND2, MTO1, NOM1, ANGPTL3, C18ORF21, WDR45,
RGS6, FBRS, UNC13C, RPRD2, DGCR5, HDAC5, CISD3, C1orf21, H2BC8, GRINA, SH2D3C, FOXO4, DDX59, ERVK13-1, TYMP, FPGS, PSMG4, TXNDC11, ELFN1, WDR70, HTR6, MCRS1, GTSE1-DT, MINDY1, CABIN1,
LOC100505478, RO60, CTC1, SPP2, TTLL11, RRN3P3, EIF3D, KPNA6, CAGE1, ADAM22, MINDY2, HARBI1, IRAK1, FHAD1, ARRDC1-AS1, LOC151760, SNX29, TXNDC15, ACLY, SLC25A10, NLRP7, KRT86, MTCP1, CROCCP3, CDSN,
SMCO1, DIMT1, PLIN4, SIRPG, SSPOP, AGK, ACTA1, ALG1, YWHAE, R3HDM1, CANX, CLINT1, NCSTN, TCHP, JPT2, IL6R, THEMIS, ATP6V1A, TOMM22, TKFC, CES1P1, SPSB1, TLE3, SPATA25, TRARG1,
RBM33, PCGEM1, SCNN1D, MDC1, CAPN15, ASCC2, ELMO1, STXBP2, IRF4, PRR14, LIMD1, DERL3, SH3BP1, LOC100130357, PCBP1, ZNF212, ERAL1, LILRB5, CASP8, CBX4, UQCR11, CNOT1, CFAP161, KCNA10, ARF1,
ACOT13, SELENOT, RCVRN, RNF180, USP7, DOT1L, LYRM7, CASP10, BARX2, SDHB, RBBP5, ZSCAN5A, TEX264, IQCF5, SLC39A3, TRAV5, ZNF692, TBL1XR1, IL34, ARHGDIA, MAGEA1, DRG2, TCIRG1, PAQR6, LOC90784,
TSEN15, CAMKMT, SPACA7, NPHS1, KLC2, TAS2R9, NAPSA, SSMEM1, GPR55, TXNL4B, PCDHA10, H2BC7, GNAO1-AS1, RWDD2B, UBE4B, XBP1, DHDDS, C12orf43, LEFTY1, GFM1, LOC100507670, ONECUT3, PACS1, SPDYE1, MRPS14,
KCNJ12, APOBEC3G, ANP32E, IL36A, DNASE1L3, HBM, EFCAB12, GNB1, GLRX2, TXLNG, LTAP1, LOC339685, FLNB-AS1, CCDC27, TMEM170A, EXO1, RPL36, TENT5C, TMC8, LINC01554, TCP10L, OTOS, ERMN, LOC100507384, CLEC1A

Low expression (474):
SNX2, DGCR2, GPR180, NUB1, PNMA1, SCRIB, ZFTA, SCCPDH, RFTN2, ASPA, PI4K2A, DBN1, SLITRK4, SPATA13, PCNX4, RBMXL1, PELI3, SEMA4F, SPA17, ZCCHC2, BCAR4, SMC1B, TWSG1, CTBP2, TTYH3,
BPIFB6, MLIP, MGC16142, LKAAEAR1, LAMP5, LPGAT1, ABHD17B, PTPN12, SUPT20H, ZNF234, FAF1, ACTR10, PPM1F, SLC17A3, CCNYL2, SPIN1, OR5J2, DRC4, ZNF32, ATP6V1E1, PIAS2, KLHL22, KIAA0753, TRAF3, ZDHHC20,
CYP27A1, ASAP1-IT1, GPATCH2L, C9orf85, BPESC1, L3MBTL3, CCNG2, IFT88, CCNJ, DCUN1D3, ZNF627, KYAT3, DCUN1D4, SSX3, DEFB125, HACE1, TMEM42, SEPTIN11, TBC1D19, SH3YL1, VAT1, SAYSD1, COMMD8, PLPP1, DZIP3,
GPRASP1, TMC2, TRIM42, ARMC9, ZNF385B, ARLN, TMEM218, COQ8B, MTUS2, MAP4K4, MT1G, TSPAN14, ADH5, MAPK1, HK1, PTPN1, CHURC1, CFAP36, AGL, CD81, DDAH1, CYP2U1, MMRN1, UBE2L3, HOXD1,
ZFAS1, CDC42BPB, PIRT, WDFY1, PBDC1, PRKAG2, BCL7A, CHRDL1, TRIM45, C8orf76, PROM2, TP53BP2, LRATD2, CBLB, HGSNAT, BEX3, KIAA0232, MCRIP1, NKPD1, ZBED8L, ZFYVE16, RELL1, ARPIN, DNAJB14, RPL3L,
GLRX3, POU4F1, MOB1B, ZNF629, SAP18, STRIP1, PRKCE, BIRC2, SUSD1, SLC30A10, ZNF706, MICAL3, AKR1D1, GPR34, DAAM1, UBE2W, UBE2C, ARHGEF10, ADAMDEC1, CORO1B, LMAN1L, DNAJC5, TECPR2, PPIC, STXBP5,
PI4KA, ZDHHC8, C1orf220, CCNB3, CATSPERB, EPS15, DENND5A, STARD3NL, KIF3C, ACVR1B, MPP4, LYSMD4, MTRES1, SEMG1, RAPGEF2, LINC00317, PBX3, UFD1, GJA10, CRB2, BLID, CCDC3, GNA14, ZXDA, MSRB2,
CPS1-IT1, HSPA4L, BMPR1A, FAM162B, SLC31A2, HABP4, MIER2, NKX2-5, SANBR, PRSS36, SCGB1A1, LINC00427, SNX16, CLTCL1, ARMCX5, MMEL1, TNFRSF11A, TBX19, CFHR2, ZBED11, PDP1, SMIM20, SLC39A12, DDX50, KLHL41,
NFU1, MARCKSL1, TPSG1, GRIK2, PTPRU, ZNFX1, LINC00588, MYO1E, NAPEPLD, PROKR2, ZMIZ1, TRAV27, ADGRL4, TGM1, RWDD2A, EMILIN3, ECHS1, MFAP2, TRIM44, G2E3, PAK1, CTSV, DNTTIP1, SGSM2, MYO15B,
ZBED2, ARHGAP39, EIF4A2, VAPB, EEPD1, GLUD2, KBTBD7, ZMYND12, AK4, DIDO1, SLC7A9, COL18A1-AS1, RHBDL3, MTG1, PDZRN4, TPT1-AS1, KDM5B, PHF2, GTF2IRD1, ANKRD50, C3orf52, AQP1, ELL3, ANKRD11, RILPL1,
SRI, FCHSD1, TMOD2, QRSL1, HSD11B1L, KLHL42, ARHGAP42, SCRN1, COMMD6, RNF114, TNS2, ZNF496, DRAM2, KCNIP4, KDM6A, PLCG1, APH1B, CYP1A2, PCDHGA9, NODAL, ZNF514, UBA6, KLK8, PJA1, OPALIN,
MAGED1, CDC42BPA, NPHP3-AS1, NR5A2, RWDD3, SOX4, ZFYVE9, GABRG3, HSBP1, OR5K1, DEFB126, MAP3K9, ADAMTS18, TRAJ41, TXNRD3, AGPAT4, USP46, DTX2P1-UPK3BP1-PMS2P11, RTL6, PTK2, TMEM108, RABGGTB, LRRN1, MAGI3, EGFLAM,
SEC24B, EP400, IFT172, ZC3H14, FGD5-AS1, CDKN2C, MMP26, DIPK1C, EFHC1, SEL1L3, OR51B6, EPS8, ABI3, FAIM, AMOTL1, GALNT11, MAGEF1, SDC4, OR2F2, IL36G, TJP1, LOC339874, BTBD8, RTL10, SALL2,
FBXO11, FGF14-IT1, GCOM1, PEX7, FZD6, KERA, LRFN3, ASAP1, ZSWIM1, PPIA, SLC6A3, MAP1LC3A, LYST, SNHG32, GPR15, IGHV1-69, CFAP276, BTG3, CSF1, GIPC3, FAIM2, COTL1, MIR646HG, HOXA2, MED30,
NFYB, SIAH3, PIWIL4, ZNF502, ERCC2, RAB15, TRIP11, KCNIP1, CSTF2T, AQP11, MXRA5, SGPL1, UNC119B, NTAQ1, CPA2, WASHC5, HSPA1A, ALCAM, NAXD, USP25, SERF2, LGALS8, TMEM260, NUDT12, C1R,
FBXO6, AVPR1B, DCP1B, MYH10, OR2H2, BPIFA1, RDM1, CYB5A, ASB16, TP53I3, GMFB, SNX31, MYLK3, PRKCA, FSHR, ARAP3, WSB2, TCEAL3, SHPRH, CMC1, MED17, HHAT, CRKL, ATP2B1, NAALAD2,
LOC283731, KBTBD12, USP6NL, SRPX2, FUT6, MAGEC1, MOV10, TFF1, FARP1, PROK2, HTR1F, CNKSR3, AHR, KRCC1, PLEKHA5, GPRASP3, IGSF22, POGLUT3, EHHADH, PDGFRL, LOC100287015, EYA2, PNLIPRP1, ANKRD26, ZMYM1,
CRYBG2, PFKFB2, UBOX5, CLDN16, PSG3, ASPH, SPRY2, MINPP1, TCFL5, PCDHA3, GID8, TTC39C, CAPRIN2, PDE5A, ARL6IP1, TENT5A, SLC22A14, CTTNBP2NL, RNF130, PRPS2, MINDY3, BCORP1, NIPSNAP3A, USP27X, RAB32,
MTFR1L, DYNC2LI1, LINC00574, TRAF3IP2, PAK4, SESTD1, TUBGCP2, DUSP8, AKIP1, SASH1, DNAJC5G, TEX36, SWAP70, PLEKHH2, LOC388780, ZNF112, DNAAF2, RPL15, CNTFR, PPP1R14A, ARL4D, OR6A2, MAPK10, SOX15
